TBX20 (T-box transcription factor 20)
Homo sapiens, ChEA3 tissue library, heart

Content: genes co-expressed with the factor in samples of this tissue

Co-expressed genes (299):
ERBB4, RP11-415I12.2, NAV1, DNAH11, COL6A6, PLXNA4, FNDC9, PALM2AKAP2, FRMD4B, CORIN, RP11-667M19.9, DCHS1, DGKH, GABRB2, RUNX1T1, CSMD1, IL17RD, LRRTM3, FIGN, PLEKHA7, CELSR1, FBXL7, KCNQ3, WDFY3, CLEC2D,
FGF13, STRIP2, ZNF704, DLG2, RPL21P43, DZIP1L, GPRIN3, CACNB2, GPR52, XPO4, PBX1, SEMA6D, RP11-10L12.2, KDM4C, RANBP17, MICAL3, RP11-203L2.3, H1-1, GAB1, PRDM11, PRLR, CFAP221, DAAM1, NBPF19, FZD1,
AC024067.1, TIGD1, RP11-93L14.1, L3MBTL4, GAS2L3, ZNF436, ABCC13, TSC22D2, CSRNP3, ZBTB5, SYDE2, JMJD1C, PTPRK, POPDC1, SSX7, EGFEM1P, CCDC83, PYROXD2, SEMA5A, RPL7L1P10, BCL11A, CFL1P3, ANLN, DNAJC6, KLF12,
LRRC37A4P, SOX5, IL1RAPL1, PCDH20, MEF2A, ARL10, NR2C2, MPDZ, STOX2, RAPGEF2, BRINP3, NREP, MTRFR, LRRC53, ERC1, FBXL2, ATF7IP, SHROOM3, MTSS1, RNPC3, CCDC88A, PRND, MBOAT1, TANC2, LTBP1,
ETV1, RP11-383J24.2, CNTLN, WEE1, STARD4, KAT6B, ADGRL3, PATE4, DLC1, ESRRG, MLLT10, DENND5A, TUT4, CLDN20, RCSD1, TLN2, RTTN, RPL5P1, FRAS1, GLP1R, MTUS2, SV2C, SLC27A6, CDCA7L, ZNF292,
SFRP1, ZNF429, ZNF445, LNX2, TMEM163, NRK, BMP5, MYOCD, ERVW-1, SLC22A25, DELEC1, PEG3, CTD-2194F4.2, HDAC9, ANKRD50, MROH7, HEPH, CNTRL, RP11-108A14.2, CACNA1C, MTRNR2L8, ZFX, TMC2, CBFA2T2, EDNRA,
RP11-263K4.1, TAS2R15P, PSD3, RNF207, UBR4, STK33, CCDC141, MSH5, CCDC30, RP11-73E6.2, KIDINS220, BTF3L4P4, HDAC1P2, CRYBG3, LRATD2, EDDM3A, MTND2P23, TMTC2, EMILIN2, TNIK, RPS6P2, BLTP1, RGPD5, GPR39, PTPRD,
ZNF827, N4BP2, FAM124A, AC004076.7, RP11-52I18.1, EPS15P1, INTU, SLC35D1, ZKSCAN3, ALPK2, KIF26B, CEP192, TPM3P1, TLL1, PCDHA4, SPHKAP, RBM24, GJA5, NPNT, TOP2B, FOLH1, TNRC6B, SLITRK3, FBXO15, MYO9A,
PPP1R9A, KLHL13, ABI2, ITSN2, SIPA1L2, ZNF776, ZC3HAV1L, CCDC160, MAGI2, ARK2C, RPL5P14, RPL17P17, CYFIP2, ARL17A, IFNW1, KIF13A, ZNF521, ATAD2B, PCM1, ATXN1, DENND5B, MPHOSPH9, EDDM3B, DOP1A, KCNQ5,
AIG1P1, SPTBN1, ZNF697, CDK6, FAM111B, MATCAP2, KCNRG, RP11-592N21.1, AOX2P, IYD, CCDC144BP, KIAA0825, RLF, AC090602.2, RP11-541H12.1, KARS1P1, SLC8A1, RP11-203I2.2, COL24A1, RP11-287J9.1, HMBOX1, BARD1, RP11-812D23.1, CYP46A1, IGF1R,
APOBEC4, SUCLG2P4, GAPDHP55, PRDM16, KCNH7, PTBP2, MGAT5, RAPGEF6, KMT2C, RP11-365D23.2, NIPBL, DPY19L2P2, DEPDC5, CTD-2270N23.1, PANK3, PURB, HERC2P10, SPEF2, ACP6, RP11-119H12.4, STK39, NAB1, DMXL2, ANXA13, CEP43,
GRIA2, CDCA4P1, RREB1, COX6CP13, CREB5, DNMT3A, CGNL1, ASXL3, STAG1, SSBP2, NBAS, KRABD2, PCDH7, ILDR2, YPEL1, RNF144A, GAPDHP33, TP53BP1, RAB11FIP1P1, PPARGC1A, MTMR4, CEP57, KYNU, TTC28
